Organism: Homo sapiens
Source: miEAA, miRPathDB KEGG mature

microRNAs (69):
- hsa-miR-6802-5p
- hsa-miR-6739-5p
- hsa-miR-22-3p
- hsa-miR-34a-3p
- hsa-miR-3661
- hsa-miR-194-5p
- hsa-miR-29b-1-5p
- hsa-miR-33a-3p
- hsa-miR-98-5p
- hsa-miR-574-3p
- hsa-miR-199a-5p
- hsa-miR-21-5p
- hsa-miR-144-5p
- hsa-miR-19a-3p
- hsa-miR-374b-5p
- hsa-let-7c-5p
- hsa-miR-487b-3p
- hsa-miR-3153
- hsa-miR-17-5p
- hsa-miR-6822-5p
- hsa-miR-27a-3p
- hsa-miR-378a-3p
- hsa-miR-590-5p
- hsa-miR-135b-5p
- hsa-miR-5571-3p
- hsa-miR-630
- hsa-miR-34a-5p
- hsa-miR-550a-3p
- hsa-miR-140-5p
- hsa-miR-15b-5p
- hsa-miR-6733-5p
- hsa-miR-200c-3p
- hsa-miR-29b-3p
- hsa-miR-3646
- hsa-miR-323a-3p
- hsa-miR-106b-5p
- hsa-miR-185-5p
- hsa-miR-503-3p
- hsa-miR-148a-3p
- hsa-miR-20a-5p
- hsa-miR-675-3p
- hsa-miR-93-5p
- hsa-miR-6867-5p
- hsa-miR-31-3p
- hsa-miR-200b-3p
- hsa-miR-1200
- hsa-miR-27b-3p
- hsa-miR-205-5p
- hsa-miR-145-5p
- hsa-miR-20b-5p
- hsa-miR-6750-5p
- hsa-miR-422a
- hsa-miR-379-3p
- hsa-miR-135a-5p
- hsa-miR-146a-5p
- hsa-miR-126-3p
- hsa-miR-5003-5p
- hsa-miR-451a
- hsa-miR-196b-5p
- hsa-miR-125a-5p
- hsa-miR-6816-3p
- hsa-miR-4766-3p
- hsa-miR-452-5p
- hsa-miR-519d-3p
- hsa-miR-1252-3p
- hsa-miR-203a-3p
- hsa-miR-130a-3p
- hsa-miR-584-5p
- hsa-miR-4442

microRNA set: TGF-beta signaling pathway
